Transcription factor: ZNF311 (zinc finger protein 311)
Species: Homo sapiens
Database: ChEA3 tissue library, other lower GI
Content: genes co-expressed with the factor in samples of this tissue

Co-expressed genes (300):
CATSPERT, PROX2, DCAF12L1, C1GALT1C1L, CNTF, ZFP2, NKIRAS1, DORIP1, AFF2, RP11-177C12.1, SUZ12, AC011290.5, CNOT7, ZNF92, ZNF182, PPWD1, MYBL1, FAM124B, ZBTB26, NEMP2, ZNF326, SPATA6, B3GALNT1, IFT80, RBBP4,
TFAM, FOXD4L5, ZNF195, ZNF654, TIGD7, RBAK, GLMN, BBS10, GOLGA8J, DCUN1D4, AC124914.3, SET, GPR180, ZNF214, AC008914.1, NBN, RIMOC1, SLC25A36, RP3-468K18.6, RBM41, NIPSNAP3B, GNPDA2, CUL5, EPM2AIP1, RUFY2,
PAICSP1, PVRIG, RWDD4, VN1R81P, CCNT1, KIAA1586, RP11-611L7.2, PABIR2, DGKE, C18orf54, SCRN3, CTAGE7P, SFPQ, NAA30, CTD-2623N2.3, RP11-724O16.1, GTF2E1, TTC14, PAN3, CCNJ, ST8SIA5, RP11-522B15.6, BCLAF1, ZNF117, RUMY2,
SLC16A14, WDR5B, FGFR1OP2, ZNF30, SEPTIN14, UBLCP1, ZNF732, WDR35, ZNF615, TAS2R20, CATSPERE, ZHX1, MYEF2, TEX56P, KCTD6, ZNF354C, TRIM60P18, TRUB1, RP13-210D15.8, RP11-30L15.4, METTL14, RP11-686D22.7, CTD-2561J22.2, PURB, NAA16,
ZNF10, KCNAB1, CGGBP1, SGPP1, ERI1, NUDT21, FAM76B, AC069282.6, CTC-493P15.2, VN1R83P, CDC27, ZNF449, GAS2, OSTCP1, EFCAB7, RIOK2, RANBP6, DCAF16, IPO7, RP11-686D22.3, UFM1, POLI, ELOCP19, TMEM263, DSCC1,
ZFP1, ZBED8, RP11-397J20.1, PCNP, CBLN4, DENR, GOLT1B, SPATA31H1, GPM6B, AP1S2, RP11-110I1.5, RP11-562I5.1, YWHAZP4, RP11-258C19.4, BMI1, GTF2H2C_2, CALM2P2, AADAT, ELMOD2, ERGIC2, PARPBP, SMC5, FASTKD3, ZBTB33, RANP4,
RAD23B, RP11-382D8.3, ERVFRD-3, MTX3, RP11-255H23.5, SLBP, DCAF17, ZNF676, PRMT3, INTS2, RP11-562I5.2, EEF1AKMT2, FBXO45, SOCS4, ZNF878, RNF146, ZNF726, PHF6, PLK4, ZNF300, TASL, CTA-246H3.11, TRAPPC6B, GLDN, RRM2B,
ZNF41, TRIM23, DDX6, TMEM167A, RP11-242D8.2, GPR27, ZDHHC17, AC008746.5, JRKL, ZNF25, RP11-526D8.11, THOC1, RNFT1, RP11-478C6.6, NXT2, RNF139, RP11-603J24.9, TIA1, ZNF84, FMR1, RP11-210N13.1, CCP110, NUP54, TRMT13, CBR4,
ZNF184, SAR1A, RP11-573M3.3, TMEM123, RP11-678L1.1, SMIM17, NAPB, ZNF98, MBLAC2, PARP11, PPP6C, CDC7, ARMCX3, DZIP3, BNIP3P17, MIER1, ETAA1, ZBTB6, RP11-213G2.3, EIF3EP1, RP11-517P14.7, RFXAP, CTD-2062F14.2, PRPS1P2, DIMT1,
RP4-800G7.3, QKI, CIP2A, VPS26A, DNAJC25-GNG10, PJVK, TCERG1, RECQL, CYYR1, ARL13A, AIRE, FAM13B, KRR1, AC079753.4, YIPF6, ZNF572, HMGN1, PSMD12, POGLUT1, EIF1AX, SLC39A10, WDR36, UBE2FP3, AACSP1, RP11-458F8.1,
PATE2, ZBTB41, LZTFL1, GEN1, TAF5, SPCS3, NOXRED1, PCMTD2, MARCHF5, GXYLT1, SMARCAD1, TMED10, SRSF10, NAA35, ARL15, RP11-173M1.5, MANEA, ZNF770, U2SURP, PCDHB13, RP11-488L18.4, DNAJB4, AC018463.4, FCF1P2, RP11-192M23.1,
TSLIG3B, KPNA3, FAM217A, TEX30, MSANTD3-TMEFF1, HNRNPA3, NFYB, MSTN, RBM26, ZNF833P, KLHDC1, LRRC39, SYNCRIP, RP11-326C3.16, HAT1, SLC22A16, FBXO11, CHIC1, PCDH19, CTDSPL2, TMEM167B, BMS1P16, PMP2, FGF12, FAM81A
